# V3L.pppp

Organism: Caenorhabditis elegans
Source: Alliance of Genome Resources curated wild-type expression

post-embryonic cell of pedigree V3L.pppp

Genes expressed here (1):
- lin-42 (PAS domain-containing protein;Period protein homolog lin-42): (Nematoda Life Stage, in situ reporter) PMID:10550049

Identifier: WBbt:0007424
Parent terms: is a post-embryonic cell
